Organism: Arabidopsis thaliana
Source: Gene Ontology annotations
Aspect: cellular component
Evidence codes: EXP inferred from experiment; IBA biological aspect of ancestor; IDA direct assay; IEA electronic annotation; ISS sequence or structural similarity

Genes annotated directly (16):
- AT2G32760 (UV radiation resistance-associated protein): located in, EXP PMID:29897620; IEA
- AT1G71410 (ARM repeat superfamily protein): located in, IDA PMID:28751315; IEA
- AT3G12010 (C18orf8): is active in, IBA
- AT5G52050 (MATE efflux family protein): located in, EXP PMID:26160579; IEA
- AT1G20110 (RING/FYVE/PHD zinc finger superfamily protein): is active in, IBA | located in, IDA PMID:25438943
- AT5G64500 (Major facilitator superfamily protein): located in, IEA
- AT1G22870 (kinase family with ARM repeat domain-containing protein): located in, IDA PMID:28751315; IEA
- AT5G04920 (EAP30/Vps36 family protein): is active in, IBA
- ZF14 (MATE efflux family protein): located in, EXP PMID:26160579; IEA
- AT2G45670 (calcineurin B subunit-like protein): located in, EXP PMID:33809440; IEA
- AT2G17990 (polyamine-modulated factor 1-binding protein): colocalizes with, IDA PMID:29378957; IBA
- MAG1 (Calcineurin-like metallo-phosphoesterase superfamily protein): located in, EXP PMID:29897620; IEA
- ADS1: located in, EXP PMID:26160579; IEA
- GRV2 (DNAJ heat shock N-terminal domain-containing protein): located in, IDA PMID:17971043
- AT5G65687 (Major facilitator superfamily protein): located in, IEA
- AT5G19700 (MATE efflux family protein): located in, EXP PMID:26160579; IEA

Genes annotated directly: located in, ISS; IEA (4):
- ARLA1B (ADP-ribosylation factor-like A1B)
- ARLA1C (ADP-ribosylation factor-like A1C)
- ARLA1A (ADP-ribosylation factor-like A1A)
- ARLA1D (ADP-ribosylation factor-like A1D)

Further genes annotated to more specific terms (7):
ARA7 CR4 SKD1 SNX2a SNX2b VPS60.1 VPS60.2

GO term: late endosome membrane
The lipid bilayer surrounding a late endosome.
Identifier: GO:0031902
Parent terms: is a endosome membrane; part of late endosome
Child terms with annotated genes: multivesicular body membrane (8)
